Structure: male tail tip cell
Species: Caenorhabditis elegans
Database: Alliance of Genome Resources curated wild-type expression
Description: syncytial hypodermal cell of the tip of male tail; migrates anteiorly during male tail morphogenesis.
Identifier: WBbt:0008354
Parent terms: is a hypodermal cell; is a syncytium

Genes expressed here (11):
- cdc-42 (Cell division control protein 42 homolog): (Nematoda Life Stage, in situ reporter) PMID:21408209
- dmd-3 (Doublesex- and mab-3-related transcription factor dmd-3): (L4 larva Ce, in situ reporter) PMID:30956008
- inx-12 (Innexin-12): (Nematoda Life Stage, in situ reporter) PMID:21408209
- inx-13 (Innexin): (Nematoda Life Stage, in situ reporter) PMID:21408209
- lep-2 (E3 ubiquitin-protein ligase makorin): (all stages Ce, in situ reporter) PMID:26811380
- lep-5 (ncRNA): (L2 larva Ce, in situ reporter) PMID:30956008; (L2 larval stage, RNA in situ) PMID:30956008; 1 more
- mtre-1 (Male Tail tip Retraction Expression): (Nematoda Life Stage, in situ reporter) PMID:37927909
- nmy-2 (Myosin-11): (Nematoda Life Stage, in situ reporter) PMID:21408209
- noah-1 (uncharacterized protein): (L4 larva Ce, in situ reporter) PMID:38924277
- noah-2 (PAN domain protein): (L4 larva Ce, in situ reporter) PMID:38924277
- rme-8 (J domain-containing protein): (Nematoda Life Stage, in situ reporter) PMID:21408209
